# aspartate metabolic process

Organism: Rattus norvegicus
Source: Gene Ontology annotations
Aspect: biological process
Evidence codes: IBA biological aspect of ancestor; IEA electronic annotation; ISO sequence orthology; ISS sequence or structural similarity

The chemical reactions and pathways involving aspartate, the anion derived from aspartic acid, 2-aminobutanedioic acid.

Genes annotated directly (7):
- Ddo (D-aspartate oxidase): acts upstream of or within, ISO | involved in, IBA
- Slc38a8 (solute carrier family 38, member 8): acts upstream of or within, ISO
- Got1 (glutamic-oxaloacetic transaminase 1): involved in, ISS
- Got2 (glutamic-oxaloacetic transaminase 2): involved in, ISS; IEA
- Aspa (aspartoacylase): involved in, ISO
- Bloc1s6 (biogenesis of lysosomal organelles complex 1 subunit 6): involved in, IEA
- Nat8l (N-acetyltransferase 8-like): involved in, ISO

Further genes annotated to more specific terms (3):
ENSRNOG00000064101, Ass1, Adss2

Identifier: GO:0006531
Synonyms: aspartate metabolism
Parent terms: is a amino acid metabolic process; is a dicarboxylic acid metabolic process
Child terms with annotated genes: L-aspartate biosynthetic process (3); L-aspartate catabolic process (6)
